Organism: Homo sapiens
Source: Enrichr library Rummagene signatures
Set type: gene sets mined from supplementary tables of open-access papers
Resource: https://rummagene.com/

Labelled down (59):
NMRK2 DCLK1 TENT5B FOXG1 UTP20 POLR3G PSAT1 LCK CAV1 GAL CXCL6 LGALS1 SFRP2 USP44 THY1 NODAL FGF2 DNMT3B SEPHS1 NPM3 GABRB3 ZSCAN10 NCOA5 GABRA5 MAT2A
EPHA1 FOSL1 LEFTY1 PA2G4 CKMT1B GPC4 CLDN6 SOX2 POU5F1B CXCL5 TIMP4 VSNL1 GAP43 TTC39C ETV4 MAMDC2 HMGB3 CACNA2D3 PIPOX SPATA13 GPATCH4 CKMT1A CHAF1A PGBD5 POU5F1
PLAU SERPINE1 CALB1 GREM1 TNFRSF12A PTPRZ1 ALDH3A2 FZD5 CYP2S1

Gene list: PMC2258184-gb-2007-8-11-r240-S3.xls-down Reg Es To eb-Symbol
Study: PMC2258184
